Organism: Homo sapiens
Source: miEAA, miRTarBase mature

microRNAs (16):
hsa-miR-6823-5p, hsa-miR-6858-3p, hsa-miR-4695-3p, hsa-miR-6832-5p, hsa-miR-4524b-3p, hsa-miR-4524a-3p, hsa-miR-575, hsa-miR-6890-3p, hsa-miR-4485-5p, hsa-miR-411-5p, hsa-miR-2276-3p, hsa-miR-6736-3p, hsa-miR-4676-5p, hsa-miR-1304-3p, hsa-miR-621, hsa-miR-6787-3p

microRNA set: MYOZ2
